Set: TG(18:3(6Z,9Z,12Z)/20:4(8Z,11Z,14Z,17Z)/18:3(6Z,9Z,12Z))
Species: Homo sapiens
Database: Harmonizome dataset HMDB Metabolites of Enzymes
Link: http://www.hmdb.ca/metabolites/HMDB53195
Set type: metabolite
Association: protein-metabolite associations by manual literature curation
Measurement: association by literature curation

Genes (34):
APOA1 APOA4 APOA5 APOB APOC3 APOE CD36 CEL CES1 CETP CPT1A CPT1B CPT2 DGAT1 DGAT2 LIPA LIPC LIPE LIPF LIPG LPL MGLL MOGAT1 MOGAT2 MOGAT3
MTTP P4HB PLB1 PNLIP PNLIPRP1 PNLIPRP2 PNPLA3 PNPLA4 SLC27A1
